# G protein activity

Organism: Caenorhabditis elegans
Source: Gene Ontology annotations
Aspect: molecular function
Evidence codes: IBA biological aspect of ancestor; IDA direct assay; IEA electronic annotation; ISS sequence or structural similarity

A molecular function regulator that cycles between active GTP-bound and inactive GDP-bound states. In its active state, binds to a variety of effector proteins to regulate cellular processes. Intrinsic GTPase activity returns the G protein to its GDP-bound state. The return to the GDP-bound state can be accelerated by the action of a GTPase-activating protein (GAP).

Genes annotated directly (3):
- goa-1 (Guanine nucleotide-binding protein G(o) subunit alpha): enables, IDA PMID:10950865; IDA PMID:15479638; IDA PMID:18984596; IDA PMID:26659249; 1 more
- rab-8 (Ras-related protein Rab-8A): enables, IDA PMID:35604368
- warf-1 (ADP-ribosylation factor 1-like 1): enables, IEA; ISS

Genes annotated directly: enables, IEA (21):
rho-1 let-60 rac-2 ral-1 cdc-42 Y71F9AR.2 rab-30 rab-14 rab-18 mig-2 rab-35 ced-10 aex-6 rab-10 rab-5 sar-1 arf-1 arf-5 rap-2 rap-1 rab-19

Genes annotated directly: enables, IBA (20):
- gpa-1 (Guanine nucleotide-binding protein alpha-1 subunit)
- gpa-10 (Guanine nucleotide-binding protein alpha-10 subunit)
- gpa-11 (Guanine nucleotide-binding protein alpha-11 subunit)
- gpa-12 (Guanine nucleotide-binding protein alpha-12 subunit)
- gpa-13 (Guanine nucleotide-binding protein alpha-13 subunit)
- gpa-14 (Guanine nucleotide-binding protein alpha-14 subunit)
- gpa-15 (Guanine nucleotide-binding protein alpha-15 subunit)
- gpa-16 (Guanine nucleotide-binding protein alpha-16 subunit)
- gpa-17 (G Protein, Alpha subunit)
- gpa-18 (G Protein, Alpha subunit)
- gpa-2 (Guanine nucleotide-binding protein alpha-2 subunit)
- gpa-3 (Guanine nucleotide-binding protein alpha-3 subunit)
- gpa-4 (Guanine nucleotide-binding protein alpha-4 subunit)
- gpa-5 (Guanine nucleotide-binding protein alpha-5 subunit)
- gpa-6 (Guanine nucleotide-binding protein alpha-6 subunit)
- gpa-7 (Guanine nucleotide-binding protein alpha-7 subunit)
- gpa-8 (Guanine nucleotide-binding protein alpha-8 subunit)
- gpc-1 (Guanine nucleotide-binding protein subunit gamma)
- gsa-1 (Guanine nucleotide-binding protein G(s) subunit alpha)
- odr-3 (Guanine nucleotide-binding protein alpha-17 subunit)

Identifier: GO:0003925
Synonyms: signaling G protein activity
Parent terms: is a GTPase activity; is a molecular function regulator activity
